Organism: Drosophila melanogaster
Source: Gene Ontology annotations
Aspect: biological process
Evidence codes: IGI genetic interaction; IMP mutant phenotype

Genes annotated directly (8):
- ClC-b (Chloride channel-b): involved in, IMP PMID:28579255
- Rel (Relish): involved in, IMP PMID:28579255
- PGRP-LE (Peptidoglycan recognition protein LE): involved in, IGI with ClC-b PMID:28579255
- PGRP-SC1a (Peptidoglycan recognition protein SC1a): involved in, IMP PMID:16407137
- tim (timeless): involved in, IMP PMID:22253593
- eater (eater): involved in, IMP PMID:25681394
- PGRP-SC1b (Peptidoglycan recognition protein SC1b): involved in, IMP PMID:16407137
- hemo (hemotin): involved in, IMP PMID:27015288

Further genes annotated to more specific terms (5):
- Bfc (Booster for Crq)
- CaBP1 (calcium-binding protein 1)
- drpr (draper)
- prtp (pretaporter)
- srp (serpent)

GO term: positive regulation of phagocytosis
Any process that activates or increases the frequency, rate or extent of phagocytosis.
Identifier: GO:0050766
Synonyms: up regulation of phagocytosis; up-regulation of phagocytosis; upregulation of phagocytosis
Parent terms: is a positive regulation of endocytosis; is a regulation of phagocytosis
Regulates: positively regulates phagocytosis
Child terms with annotated genes: positive regulation of phagocytosis, engulfment (1); positive regulation of apoptotic cell clearance (4)
